Organism: Canis lupus familiaris
Source: Gene Ontology annotations
Aspect: cellular component
Evidence codes: IBA biological aspect of ancestor; IEA electronic annotation

Genes annotated directly (1):
- A0A8I3RU45: is active in, IBA

Genes annotated directly: located in, IEA (21):
SREBF2, SEC23A, SEC24D, SEC24A, SLC30A5, PEF1, VMA21, PDCD6, SCAP, SEC31A, SEC24C, A0A8I3MI36, VTI1B, VTI1A, SEC31B, SEC23IP, SREBF1, SEC23B, STX17, TMED7, SEC24B

Genes annotated directly: is active in, IBA | located in, IEA (5):
- GOSR2 (golgi SNAP receptor complex member 2)
- LOC119866770
- SEC16A (SEC16 homolog A, endoplasmic reticulum export factor)
- SEC16B (SEC16 homolog B, endoplasmic reticulum export factor)
- USO1

Further genes annotated to more specific terms (3):
SAR1A SEC13 SAR1B

GO term: ER to Golgi transport vesicle membrane
The lipid bilayer surrounding a vesicle transporting substances from the endoplasmic reticulum to the Golgi.
Identifier: GO:0012507
Synonyms: COPII coated vesicle membrane; endoplasmic reticulum to Golgi transport vesicle membrane; endoplasmic reticulum-Golgi transport vesicle membrane; ER to Golgi constitutive secretory pathway transport vesicle membrane; ER-Golgi transport vesicle membrane
Parent terms: is a transport vesicle membrane; is a coated vesicle membrane; part of COPII-coated ER to Golgi transport vesicle
Child terms with annotated genes: COPII vesicle coat (12)
